Brain_Terragni08_12genes
Homo sapiens, GeneSigDB

Table 2: Comparison of the effect of PI 3-kinase inhibition on gene expression in U937 and T98G cells; Proliferating U937 and T98G cells were treated with LY294002 for 4 hours and gene expression was quantitated by RT-PCR. Data are expressed as average fold changes from two independent experiments. 

Tissue: Brain
Study organism: Human
Platform: OPERON_HUMANv2
Source paper: PMID 18226221, Table21

Genes (9):
- CCNG2 (cyclin G2)
- CCL2 (C-C motif chemokine ligand 2)
- BTG1 (BTG anti-proliferation factor 1)
- BAG2 (BAG cochaperone 2)
- F3 (coagulation factor III, tissue factor)
- IL7R (interleukin 7 receptor)
- BCL6 (BCL6 transcription repressor)
- IRF7 (interferon regulatory factor 7)
- PLAU (plasminogen activator, urokinase)
